microRNA set: NONHSAG049637
Species: Homo sapiens
Database: miEAA, NPInter precursor

microRNAs (5):
hsa-mir-137, hsa-mir-181c, hsa-mir-181d, hsa-mir-222, hsa-mir-6838
